Gene list: hsa-miR-3131
Species: Homo sapiens
Database: Harmonizome dataset TargetScan Predicted Conserved microRNA Targets
Link: http://www.targetscan.org/cgi-bin/targetscan/vert_70/targetscan.cgi?mirg=hsa-miR-3131
Set type: microRNA
Association: target gene-microRNA associations predicted using conserved miRNA seed sequences
Measurement: association by computational motif search

Genes (10):
MEF2D SEMA6C TMEM119 QTMAN RIMBP2 PPARGC1B TRAF3 SYN1 EIF4G1 NFIX
